Organism: Gallus gallus
Source: miEAA, miRBase Seed family mature

microRNAs (1):
- gga-miR-1769-3p

microRNA set: GUGUGAA
